GO term: termination of RNA polymerase III transcription
Species: Aspergillus nidulans FGSC A4
Database: Gene Ontology annotations
Description: A transcription termination process that completes the production of a primary RNA polymerase II transcript. RNA polymerase III has an intrinsic ability to terminate transcription upon incorporation of at least 4 contiguous U residues.
Identifier: GO:0006386
Synonyms: RNA polymerase III transcription termination; transcription termination from Pol III promoter; transcription termination from RNA polymerase III promoter
Parent terms: is a DNA-templated transcription termination; part of transcription by RNA polymerase III
Aspect: biological process
Evidence codes: IBA biological aspect of ancestor; IEA electronic annotation

Genes annotated directly (1):
- ANIA_04219 (DNA-directed RNA polymerase III core subunit RPC11): involved in, IBA; IEA

Genes annotated directly: involved in, IEA (7):
ANIA_00192 ANIA_01447 ANIA_00752 ANIA_10316 ANIA_02415 ANIA_06558 ANIA_00321
